# HCC56_LARGE_INTESTINE

Organism: Homo sapiens
Source: Harmonizome dataset CCLE Cell Line Proteomics
Set type: cell line
Association: gene-cell line associations by differential expression of genes across cell lines
Measurement: protein expression by mass spectrometry

Colon Adenocarcinoma cell line (Cancer Cell Line Encyclopedia)

Genes (305):
CDR2, RSL24D1, AHDC1, ZBTB21, TRO, B3GALT6, CEP290, ZDHHC6, FMNL1, ARB2A, CTDP1, POLR3F, GTPBP8, FBXO6, MTMR12, TAF2, BICRA, CA8, PTPRB, HYCC1, RUSC1, FAS, NPAT, EEF2K, DCLK1,
CDCA3, ALG13, GBA1LP, BLTP3B, TUBGCP5, PAK4, USP24, CDK13, GPC6, PRRC2B, SULT1A1, TMED4, MAPK8, GGCX, E4F1, IDH1, DYNC2I2, PAG1, ATXN7L3B, NUDT12, ECI2, LONP1, ZNF106, SLC4A7, SHOC2,
CPSF6, H1-1, CERS2, MIER3, ZNF800, TNRC6A, HSPB8, IARS2, COPZ1, EMC10, PICALM, FAT3, POLR2M, GNG10, THRAP3, UBQLN1, RBMS2, TMC4, SLC16A2, SMPD2, TSFM, RPL12, CPS1, GPAM, ANKRD44,
EPHA2, MCOLN1, CSDE1, KIAA1217, PPP3R1, DHRS1, ERCC3, ACP6, HLA-A, C17orf75, ANP32A, MLEC, ABL1, TXNDC12, ANAPC10, CDCA2, PMF1, ZNF335, AIMP2, HGD, HMGN3, MED8, ISCA2, RASSF7, GFPT2,
FYN, IFT172, EXOC2, SH3BGRL, TMEM132A, PFDN2, ACBD5, SUPT4H1, TNFAIP8, ZFP36L1, EPS15L1, DENND1A, FOSL2, UBE2Z, SLC25A3, SETX, FBXO28, OBSL1, DIS3L2, NHLRC3, NEDD4, PDE4D, GTF2H5, CCNA2, EIF1AD,
ANKRD28, GCC1, NHSL1, CPA4, BLOC1S1, NDRG2, IFI16, ZRANB2, RECQL4, RNH1, LARP1B, HIBCH, KRAS, CEP250, ITPR3, TECPR1, CHAF1B, MPC2, MATR3, TRIM24, AXL, PRKRIP1, GMIP, STRN3, SCO1,
SNAP23, GCN1, COIL, DCD, TCF12, SEC24C, TPI1, KTN1, PEX19, CAMKMT, HEXB, RPS6, IRF2BP1, INTS11, SNRNP27, GBP2, PDCD2L, ANAPC5, WDR1, CHTF18, TIMM22, EPRS1, DNAJB4, PDLIM4, NELL1,
MRPL16, PDCD11, KDM3A, OTUD3, P3H1, EXTL2, TOP1, BCAS3, HNRNPR, RFFL, SLC49A4, BCAP31, NDFIP1, LARS1, RBBP7, SCN11A, TMEM62, ATP2A2, ASPM, SDAD1, DCAF5, IL1RAP, MRPL2, FERMT3, DNMT1,
CEP295, RAB12, SPINT1, TLR9, LAD1, CYB561A3, ORC3, UBFD1, ERMP1, PDRG1, RAB3A, WAC, PPIP5K1, PIGN, GANAB, PALMD, NCAPD2, ACOT7, ADCY6, SMARCE1, CRACD, TAF5, RNF169, HSPBAP1, ZNF428,
COL4A5, CLIC1, UTP20, RPL35A, RTL8C, YY1AP1, POLR3D, USP16, DNAJC8, SESN2, SNRPE, ARSA, ARFGEF1, HS2ST1, AIMP1, FTSJ3, ZNF687, COPB2, BCCIP, CFB, CFL2, MPDZ, CTNND1, CLCN3, RP9,
ATP1A3, MSTO1, LRRFIP1, CTSV, AAGAB, IWS1, AIF1L, PHF20L1, NOTCH1, GUSB, PRMT9, RRP15, NOM1, PQBP1, TRAPPC14, BNIP2, UBE2M, ITGA1, DAXX, DIDO1, CYCS, CENPI, CZIB, KIF15, YJU2,
ARID2, PCYOX1L, HSPA4, LSM4, SNRPD3, APBB2, KIF1B, ALDH6A1, PHF1, ACTR6, LUZP1, GPRIN1, NENF, CKAP5, CYRIB, SEC22A, ASCC2, BCAT1, ARHGEF17, CAMKK2, DKC1, EGLN1, KMT2B, H2AC21, SNX18,
QRSL1, CREBBP, PTER, RUNX1, WRNIP1

Link: https://depmap.org/portal/cell_line/HCC56_LARGE_INTESTINE
